# Diastolic dysfunction

Organism: Homo sapiens
Source: miEAA, MNDR precursor

microRNAs (3):
hsa-mir-1246 hsa-mir-454 hsa-mir-500a
